GO term: regulation of protein autoubiquitination
Species: Rattus norvegicus
Database: Gene Ontology annotations
Description: Any process that modulates the frequency, rate or extent of protein autoubiquitination.
Identifier: GO:1902498
Synonyms: regulation of protein auto-ubiquitination; regulation of protein auto-ubiquitinylation; regulation of protein autoubiquitinylation; regulation of protein self-ubiquitination; regulation of protein self-ubiquitinylation
Parent terms: is a regulation of protein ubiquitination
Regulates: regulates protein autoubiquitination
Child terms with annotated genes: positive regulation of protein autoubiquitination (3); negative regulation of protein autoubiquitination (2)
Aspect: biological process
Evidence codes: ISO sequence orthology

Genes annotated directly (1):
- Sash1 (SAM and SH3 domain containing 1): acts upstream of or within, ISO

Further genes annotated to more specific terms (5):
Lrrk2, Marchf7, Mta1, Rbx1, Taf1
